Organism: Homo sapiens
Source: Alliance of Genome Resources disease annotations
Evidence codes: IAGP association of genotype and phenotype

Associated genes (1):
- ARHGDIA (Rho GDP dissociation inhibitor alpha): implicated, IAGP

Disease: nephrotic syndrome type 8
A familial nephrotic syndrome characterized by neonatal or early childhood onset steroid resistant renal disease that has material basis in homozygous or compound heterozygous mutation in the ARHGDIA gene on chromosome 17q25.
Identifier: DOID:0080389
Synonyms: ARHGDIA-RELATED CONDITION; NPHS8
Parent terms: is a autosomal recessive disease; is a familial nephrotic syndrome
